Organism: Drosophila melanogaster
Source: FlyBase gene groups

Members (5):
CG2964, CG7362, CG11249, CG7069, CG12229

Gene group: Pseudo-pyruvate kinases (PSPYK)
Identifier: FBgg0001264
Parent terms: subgroup of Pseudokinases (PSEUK)
